# chromatin remodeling (GO:0006338) (part 1 of 2)

Organism: Homo sapiens
Source: miEAA, GO Annotations indirect mature

microRNAs (1854):
hsa-let-7a-2-3p, hsa-let-7a-3p, hsa-let-7a-5p, hsa-let-7b-3p, hsa-let-7b-5p, hsa-let-7c-3p, hsa-let-7c-5p, hsa-let-7d-5p, hsa-let-7e-5p, hsa-let-7f-1-3p, hsa-let-7f-2-3p, hsa-let-7f-5p, hsa-let-7g-3p, hsa-let-7g-5p, hsa-let-7i-3p, hsa-let-7i-5p, hsa-miR-1-3p, hsa-miR-1-5p, hsa-miR-100-5p, hsa-miR-101-3p, hsa-miR-101-5p, hsa-miR-103a-2-5p, hsa-miR-103a-3p, hsa-miR-103b, hsa-miR-105-5p,
hsa-miR-106a-5p, hsa-miR-106b-3p, hsa-miR-106b-5p, hsa-miR-107, hsa-miR-10a-5p, hsa-miR-10b-3p, hsa-miR-10b-5p, hsa-miR-1178-3p, hsa-miR-1178-5p, hsa-miR-1180-3p, hsa-miR-1180-5p, hsa-miR-1182, hsa-miR-1183, hsa-miR-1184, hsa-miR-1185-1-3p, hsa-miR-1185-2-3p, hsa-miR-1185-5p, hsa-miR-1193, hsa-miR-1199-5p, hsa-miR-1200, hsa-miR-1202, hsa-miR-1203, hsa-miR-1205, hsa-miR-1206, hsa-miR-1207-5p,
hsa-miR-1208, hsa-miR-122-5p, hsa-miR-1224-3p, hsa-miR-1224-5p, hsa-miR-1226-3p, hsa-miR-1226-5p, hsa-miR-1227-3p, hsa-miR-1227-5p, hsa-miR-1228-3p, hsa-miR-1228-5p, hsa-miR-1229-3p, hsa-miR-1229-5p, hsa-miR-122b-5p, hsa-miR-1231, hsa-miR-1233-5p, hsa-miR-1236-3p, hsa-miR-1237-3p, hsa-miR-1237-5p, hsa-miR-1238-5p, hsa-miR-124-3p, hsa-miR-1245a, hsa-miR-1245b-3p, hsa-miR-1246, hsa-miR-1247-3p, hsa-miR-1247-5p,
hsa-miR-1248, hsa-miR-1249-5p, hsa-miR-1250-3p, hsa-miR-1251-3p, hsa-miR-1252-3p, hsa-miR-1252-5p, hsa-miR-1253, hsa-miR-1255a, hsa-miR-1255b-2-3p, hsa-miR-1255b-5p, hsa-miR-1256, hsa-miR-1258, hsa-miR-125a-3p, hsa-miR-125a-5p, hsa-miR-125b-2-3p, hsa-miR-125b-5p, hsa-miR-126-5p, hsa-miR-1260a, hsa-miR-1260b, hsa-miR-1261, hsa-miR-1262, hsa-miR-1265, hsa-miR-1266-3p, hsa-miR-1266-5p, hsa-miR-1267,
hsa-miR-127-5p, hsa-miR-1270, hsa-miR-1271-5p, hsa-miR-1273h-5p, hsa-miR-1275, hsa-miR-1276, hsa-miR-1277-5p, hsa-miR-1279, hsa-miR-128-1-5p, hsa-miR-128-2-5p, hsa-miR-128-3p, hsa-miR-1281, hsa-miR-1284, hsa-miR-1286, hsa-miR-1287-5p, hsa-miR-1288-5p, hsa-miR-129-2-3p, hsa-miR-129-5p, hsa-miR-1290, hsa-miR-1293, hsa-miR-1294, hsa-miR-1295a, hsa-miR-1295b-5p, hsa-miR-1296-3p, hsa-miR-1296-5p,
hsa-miR-1297, hsa-miR-1298-5p, hsa-miR-1299, hsa-miR-1301-3p, hsa-miR-1303, hsa-miR-1304-3p, hsa-miR-1304-5p, hsa-miR-1305, hsa-miR-1307-3p, hsa-miR-130a-3p, hsa-miR-130b-3p, hsa-miR-130b-5p, hsa-miR-132-3p, hsa-miR-1321, hsa-miR-1322, hsa-miR-1323, hsa-miR-1324, hsa-miR-133a-3p, hsa-miR-133a-5p, hsa-miR-134-5p, hsa-miR-1343-3p, hsa-miR-1343-5p, hsa-miR-135a-3p, hsa-miR-135a-5p, hsa-miR-135b-3p,
hsa-miR-135b-5p, hsa-miR-136-3p, hsa-miR-136-5p, hsa-miR-137-3p, hsa-miR-138-1-3p, hsa-miR-138-2-3p, hsa-miR-138-5p, hsa-miR-139-3p, hsa-miR-139-5p, hsa-miR-140-3p, hsa-miR-140-5p, hsa-miR-141-3p, hsa-miR-141-5p, hsa-miR-142-3p, hsa-miR-142-5p, hsa-miR-143-3p, hsa-miR-143-5p, hsa-miR-144-3p, hsa-miR-145-3p, hsa-miR-145-5p, hsa-miR-1468-3p, hsa-miR-1468-5p, hsa-miR-146a-3p, hsa-miR-146a-5p, hsa-miR-146b-3p,
hsa-miR-146b-5p, hsa-miR-1470, hsa-miR-147a, hsa-miR-147b-3p, hsa-miR-148a-3p, hsa-miR-148a-5p, hsa-miR-148b-3p, hsa-miR-149-3p, hsa-miR-149-5p, hsa-miR-150-5p, hsa-miR-151a-3p, hsa-miR-151a-5p, hsa-miR-151b, hsa-miR-152-3p, hsa-miR-152-5p, hsa-miR-153-3p, hsa-miR-153-5p, hsa-miR-1538, hsa-miR-1539, hsa-miR-154-3p, hsa-miR-154-5p, hsa-miR-155-5p, hsa-miR-15a-3p, hsa-miR-15a-5p, hsa-miR-15b-5p,
hsa-miR-16-1-3p, hsa-miR-16-2-3p, hsa-miR-16-5p, hsa-miR-17-3p, hsa-miR-17-5p, hsa-miR-181a-2-3p, hsa-miR-181a-5p, hsa-miR-181b-5p, hsa-miR-181c-5p, hsa-miR-181d-5p, hsa-miR-182-5p, hsa-miR-1825, hsa-miR-1827, hsa-miR-183-3p, hsa-miR-183-5p, hsa-miR-184, hsa-miR-185-3p, hsa-miR-185-5p, hsa-miR-186-3p, hsa-miR-186-5p, hsa-miR-188-3p, hsa-miR-188-5p, hsa-miR-18a-3p, hsa-miR-18a-5p, hsa-miR-18b-5p,
hsa-miR-1908-5p, hsa-miR-1909-3p, hsa-miR-1909-5p, hsa-miR-190a-3p, hsa-miR-191-3p, hsa-miR-191-5p, hsa-miR-1910-3p, hsa-miR-1910-5p, hsa-miR-1911-3p, hsa-miR-1912-3p, hsa-miR-1913, hsa-miR-1914-3p, hsa-miR-1914-5p, hsa-miR-1915-3p, hsa-miR-192-3p, hsa-miR-192-5p, hsa-miR-193a-3p, hsa-miR-193b-3p, hsa-miR-194-3p, hsa-miR-194-5p, hsa-miR-195-3p, hsa-miR-195-5p, hsa-miR-196a-3p, hsa-miR-196a-5p, hsa-miR-196b-5p,
hsa-miR-197-3p, hsa-miR-197-5p, hsa-miR-1972, hsa-miR-1976, hsa-miR-198, hsa-miR-199a-3p, hsa-miR-199a-5p, hsa-miR-19a-3p, hsa-miR-19a-5p, hsa-miR-19b-1-5p, hsa-miR-19b-2-5p, hsa-miR-19b-3p, hsa-miR-200a-3p, hsa-miR-200a-5p, hsa-miR-200b-3p, hsa-miR-200b-5p, hsa-miR-200c-3p, hsa-miR-202-3p, hsa-miR-202-5p, hsa-miR-203a-3p, hsa-miR-203a-5p, hsa-miR-203b-3p, hsa-miR-204-3p, hsa-miR-204-5p, hsa-miR-205-3p,
hsa-miR-205-5p, hsa-miR-2053, hsa-miR-2054, hsa-miR-206, hsa-miR-208a-5p, hsa-miR-208b-5p, hsa-miR-20a-3p, hsa-miR-20a-5p, hsa-miR-20b-3p, hsa-miR-20b-5p, hsa-miR-21-5p, hsa-miR-210-3p, hsa-miR-210-5p, hsa-miR-211-3p, hsa-miR-211-5p, hsa-miR-2114-3p, hsa-miR-2114-5p, hsa-miR-2115-3p, hsa-miR-2115-5p, hsa-miR-2116-3p, hsa-miR-212-3p, hsa-miR-214-3p, hsa-miR-214-5p, hsa-miR-215-5p, hsa-miR-216a-3p,
hsa-miR-216a-5p, hsa-miR-216b-5p, hsa-miR-218-2-3p, hsa-miR-218-5p, hsa-miR-219a-1-3p, hsa-miR-219a-2-3p, hsa-miR-219a-5p, hsa-miR-219b-3p, hsa-miR-22-3p, hsa-miR-221-3p, hsa-miR-221-5p, hsa-miR-222-3p, hsa-miR-222-5p, hsa-miR-223-3p, hsa-miR-223-5p, hsa-miR-224-5p, hsa-miR-2276-3p, hsa-miR-2276-5p, hsa-miR-2277-3p, hsa-miR-2277-5p, hsa-miR-2278, hsa-miR-2355-3p, hsa-miR-2355-5p, hsa-miR-2392, hsa-miR-23a-3p,
hsa-miR-23a-5p, hsa-miR-23b-3p, hsa-miR-23b-5p, hsa-miR-24-3p, hsa-miR-2467-3p, hsa-miR-2467-5p, hsa-miR-25-3p, hsa-miR-25-5p, hsa-miR-2681-5p, hsa-miR-2682-3p, hsa-miR-2682-5p, hsa-miR-26a-5p, hsa-miR-26b-3p, hsa-miR-26b-5p, hsa-miR-27a-3p, hsa-miR-27b-3p, hsa-miR-27b-5p, hsa-miR-28-3p, hsa-miR-28-5p, hsa-miR-2909, hsa-miR-296-3p, hsa-miR-297, hsa-miR-298, hsa-miR-299-3p, hsa-miR-299-5p,
hsa-miR-29a-3p, hsa-miR-29a-5p, hsa-miR-29b-2-5p, hsa-miR-29b-3p, hsa-miR-29c-3p, hsa-miR-300, hsa-miR-301a-3p, hsa-miR-301a-5p, hsa-miR-301b-3p, hsa-miR-301b-5p, hsa-miR-302a-3p, hsa-miR-302a-5p, hsa-miR-302b-3p, hsa-miR-302b-5p, hsa-miR-302c-3p, hsa-miR-302c-5p, hsa-miR-302d-3p, hsa-miR-302d-5p, hsa-miR-302e, hsa-miR-302f, hsa-miR-3064-3p, hsa-miR-3064-5p, hsa-miR-3065-5p, hsa-miR-3074-3p, hsa-miR-30a-3p,
hsa-miR-30a-5p, hsa-miR-30b-3p, hsa-miR-30b-5p, hsa-miR-30c-1-3p, hsa-miR-30c-2-3p, hsa-miR-30c-5p, hsa-miR-30d-3p, hsa-miR-30d-5p, hsa-miR-30e-3p, hsa-miR-30e-5p, hsa-miR-31-3p, hsa-miR-31-5p, hsa-miR-3115, hsa-miR-3117-3p, hsa-miR-3117-5p, hsa-miR-3118, hsa-miR-3119, hsa-miR-3120-3p, hsa-miR-3120-5p, hsa-miR-3121-3p, hsa-miR-3121-5p, hsa-miR-3122, hsa-miR-3123, hsa-miR-3124-3p, hsa-miR-3125,
hsa-miR-3126-3p, hsa-miR-3126-5p, hsa-miR-3127-3p, hsa-miR-3128, hsa-miR-3129-3p, hsa-miR-3130-3p, hsa-miR-3131, hsa-miR-3132, hsa-miR-3133, hsa-miR-3135b, hsa-miR-3136-5p, hsa-miR-3137, hsa-miR-3139, hsa-miR-3140-3p, hsa-miR-3140-5p, hsa-miR-3141, hsa-miR-3143, hsa-miR-3144-3p, hsa-miR-3144-5p, hsa-miR-3145-3p, hsa-miR-3145-5p, hsa-miR-3148, hsa-miR-3149, hsa-miR-3150a-3p, hsa-miR-3150b-3p,
hsa-miR-3151-5p, hsa-miR-3152-3p, hsa-miR-3152-5p, hsa-miR-3153, hsa-miR-3154, hsa-miR-3155a, hsa-miR-3155b, hsa-miR-3156-3p, hsa-miR-3156-5p, hsa-miR-3157-3p, hsa-miR-3157-5p, hsa-miR-3158-3p, hsa-miR-3158-5p, hsa-miR-3159, hsa-miR-3160-3p, hsa-miR-3161, hsa-miR-3162-3p, hsa-miR-3162-5p, hsa-miR-3163, hsa-miR-3164, hsa-miR-3165, hsa-miR-3167, hsa-miR-3169, hsa-miR-3170, hsa-miR-3171,
hsa-miR-3173-3p, hsa-miR-3175, hsa-miR-3176, hsa-miR-3177-5p, hsa-miR-3178, hsa-miR-3179, hsa-miR-3180, hsa-miR-3180-3p, hsa-miR-3180-5p, hsa-miR-3182, hsa-miR-3183, hsa-miR-3184-3p, hsa-miR-3184-5p, hsa-miR-3185, hsa-miR-3186-5p, hsa-miR-3187-3p, hsa-miR-3188, hsa-miR-3190-3p, hsa-miR-3190-5p, hsa-miR-3191-3p, hsa-miR-3191-5p, hsa-miR-3192-5p, hsa-miR-3194-3p, hsa-miR-3194-5p, hsa-miR-3195,
hsa-miR-3196, hsa-miR-3199, hsa-miR-32-5p, hsa-miR-3202, hsa-miR-320a-3p, hsa-miR-320b, hsa-miR-320c, hsa-miR-320d, hsa-miR-320e, hsa-miR-323a-3p, hsa-miR-323a-5p, hsa-miR-323b-3p, hsa-miR-324-3p, hsa-miR-324-5p, hsa-miR-325, hsa-miR-326, hsa-miR-328-3p, hsa-miR-328-5p, hsa-miR-329-3p, hsa-miR-329-5p, hsa-miR-330-3p, hsa-miR-331-3p, hsa-miR-331-5p, hsa-miR-335-3p, hsa-miR-335-5p,
hsa-miR-337-3p, hsa-miR-338-3p, hsa-miR-338-5p, hsa-miR-339-5p, hsa-miR-33a-5p, hsa-miR-33b-5p, hsa-miR-340-5p, hsa-miR-342-3p, hsa-miR-342-5p, hsa-miR-345-5p, hsa-miR-346, hsa-miR-34a-3p, hsa-miR-34a-5p, hsa-miR-34b-3p, hsa-miR-34b-5p, hsa-miR-34c-3p, hsa-miR-34c-5p, hsa-miR-3529-3p, hsa-miR-3529-5p, hsa-miR-3605-3p, hsa-miR-3605-5p, hsa-miR-3606-3p, hsa-miR-3609, hsa-miR-361-3p, hsa-miR-361-5p,
hsa-miR-3611, hsa-miR-3612, hsa-miR-3613-3p, hsa-miR-3613-5p, hsa-miR-3614-3p, hsa-miR-3614-5p, hsa-miR-3615, hsa-miR-3616-3p, hsa-miR-3616-5p, hsa-miR-3617-3p, hsa-miR-3618, hsa-miR-3619-5p, hsa-miR-362-3p, hsa-miR-362-5p, hsa-miR-3620-3p, hsa-miR-3622a-5p, hsa-miR-363-3p, hsa-miR-363-5p, hsa-miR-3646, hsa-miR-3648, hsa-miR-3652, hsa-miR-365a-3p, hsa-miR-365a-5p, hsa-miR-365b-3p, hsa-miR-365b-5p,
hsa-miR-3660, hsa-miR-3663-3p, hsa-miR-3663-5p, hsa-miR-3664-3p, hsa-miR-3664-5p, hsa-miR-3665, hsa-miR-3666, hsa-miR-3667-3p, hsa-miR-3667-5p, hsa-miR-3668, hsa-miR-367-3p, hsa-miR-367-5p, hsa-miR-3671, hsa-miR-3672, hsa-miR-3675-3p, hsa-miR-3675-5p, hsa-miR-3677-5p, hsa-miR-3678-3p, hsa-miR-3679-3p, hsa-miR-3679-5p, hsa-miR-3680-3p, hsa-miR-3681-3p, hsa-miR-3681-5p, hsa-miR-3686, hsa-miR-3688-5p,
hsa-miR-3689a-3p, hsa-miR-3689a-5p, hsa-miR-3689b-3p, hsa-miR-3689b-5p, hsa-miR-3689c, hsa-miR-3689d, hsa-miR-3689e, hsa-miR-3689f, hsa-miR-369-3p, hsa-miR-3691-5p, hsa-miR-3692-3p, hsa-miR-3692-5p, hsa-miR-370-3p, hsa-miR-370-5p, hsa-miR-3714, hsa-miR-371a-3p, hsa-miR-371a-5p, hsa-miR-371b-5p, hsa-miR-372-3p, hsa-miR-372-5p, hsa-miR-373-3p, hsa-miR-373-5p, hsa-miR-374a-3p, hsa-miR-374a-5p, hsa-miR-374b-3p,
hsa-miR-374b-5p, hsa-miR-374c-5p, hsa-miR-375-3p, hsa-miR-376a-2-5p, hsa-miR-376a-3p, hsa-miR-376a-5p, hsa-miR-376b-3p, hsa-miR-376b-5p, hsa-miR-376c-5p, hsa-miR-377-3p, hsa-miR-377-5p, hsa-miR-378a-3p, hsa-miR-378a-5p, hsa-miR-378b, hsa-miR-378c, hsa-miR-378d, hsa-miR-378e, hsa-miR-378f, hsa-miR-378h, hsa-miR-378i, hsa-miR-379-3p, hsa-miR-379-5p, hsa-miR-381-3p, hsa-miR-381-5p, hsa-miR-382-3p,
hsa-miR-382-5p, hsa-miR-383-3p, hsa-miR-383-5p, hsa-miR-384, hsa-miR-3908, hsa-miR-3909, hsa-miR-3910, hsa-miR-3911, hsa-miR-3912-3p, hsa-miR-3913-5p, hsa-miR-3915, hsa-miR-3916, hsa-miR-3918, hsa-miR-3919, hsa-miR-3920, hsa-miR-3921, hsa-miR-3922-3p, hsa-miR-3923, hsa-miR-3924, hsa-miR-3925-3p, hsa-miR-3925-5p, hsa-miR-3926, hsa-miR-3927-3p, hsa-miR-3928-3p, hsa-miR-3928-5p,
hsa-miR-3929, hsa-miR-3934-3p, hsa-miR-3934-5p, hsa-miR-3936, hsa-miR-3940-3p, hsa-miR-3941, hsa-miR-3942-5p, hsa-miR-3944-5p, hsa-miR-3972, hsa-miR-3973, hsa-miR-3975, hsa-miR-3976, hsa-miR-3978, hsa-miR-409-3p, hsa-miR-410-3p, hsa-miR-411-5p, hsa-miR-412-3p, hsa-miR-421, hsa-miR-422a, hsa-miR-423-3p, hsa-miR-423-5p, hsa-miR-424-3p, hsa-miR-424-5p, hsa-miR-425-3p, hsa-miR-425-5p,
hsa-miR-4251, hsa-miR-4252, hsa-miR-4253, hsa-miR-4257, hsa-miR-4258, hsa-miR-4259, hsa-miR-4260, hsa-miR-4261, hsa-miR-4262, hsa-miR-4263, hsa-miR-4264, hsa-miR-4265, hsa-miR-4267, hsa-miR-4268, hsa-miR-4269, hsa-miR-4271, hsa-miR-4273, hsa-miR-4275, hsa-miR-4276, hsa-miR-4277, hsa-miR-4278, hsa-miR-4279, hsa-miR-4281, hsa-miR-4282, hsa-miR-4283,
hsa-miR-4284, hsa-miR-4286, hsa-miR-4287, hsa-miR-4288, hsa-miR-4289, hsa-miR-429, hsa-miR-4290, hsa-miR-4291, hsa-miR-4292, hsa-miR-4293, hsa-miR-4294, hsa-miR-4295, hsa-miR-4296, hsa-miR-4297, hsa-miR-4299, hsa-miR-4300, hsa-miR-4301, hsa-miR-4303, hsa-miR-4304, hsa-miR-4305, hsa-miR-4306, hsa-miR-4308, hsa-miR-431-5p, hsa-miR-4310, hsa-miR-4311,
hsa-miR-4313, hsa-miR-4314, hsa-miR-4315, hsa-miR-4316, hsa-miR-4317, hsa-miR-4318, hsa-miR-432-3p, hsa-miR-432-5p, hsa-miR-4322, hsa-miR-4323, hsa-miR-4324, hsa-miR-4325, hsa-miR-4327, hsa-miR-4328, hsa-miR-4329, hsa-miR-4418, hsa-miR-4421, hsa-miR-4422, hsa-miR-4423-3p, hsa-miR-4423-5p, hsa-miR-4425, hsa-miR-4426, hsa-miR-4428, hsa-miR-4429, hsa-miR-4430,
hsa-miR-4432, hsa-miR-4433a-3p, hsa-miR-4433a-5p, hsa-miR-4433b-3p, hsa-miR-4433b-5p, hsa-miR-4434, hsa-miR-4435, hsa-miR-4436b-3p, hsa-miR-4436b-5p, hsa-miR-4438, hsa-miR-4439, hsa-miR-4443, hsa-miR-4444, hsa-miR-4445-5p, hsa-miR-4446-3p, hsa-miR-4446-5p, hsa-miR-4447, hsa-miR-4450, hsa-miR-4451, hsa-miR-4454, hsa-miR-4455, hsa-miR-4457, hsa-miR-4458, hsa-miR-4463, hsa-miR-4464,
hsa-miR-4465, hsa-miR-4466, hsa-miR-4467, hsa-miR-4468, hsa-miR-4469, hsa-miR-4471, hsa-miR-4472, hsa-miR-4473, hsa-miR-4474-3p, hsa-miR-4475, hsa-miR-4476, hsa-miR-4477a, hsa-miR-4477b, hsa-miR-4478, hsa-miR-4479, hsa-miR-448, hsa-miR-4480, hsa-miR-4481, hsa-miR-4482-3p, hsa-miR-4483, hsa-miR-4484, hsa-miR-4485-5p, hsa-miR-4487, hsa-miR-4488, hsa-miR-4489,
hsa-miR-4490, hsa-miR-4491, hsa-miR-4492, hsa-miR-4493, hsa-miR-4495, hsa-miR-4496, hsa-miR-4498, hsa-miR-4499, hsa-miR-449a, hsa-miR-449b-3p, hsa-miR-449b-5p, hsa-miR-449c-5p, hsa-miR-4500, hsa-miR-4501, hsa-miR-4502, hsa-miR-4503, hsa-miR-4504, hsa-miR-4505, hsa-miR-4509, hsa-miR-450a-1-3p, hsa-miR-450a-2-3p, hsa-miR-450b-3p, hsa-miR-450b-5p, hsa-miR-4510, hsa-miR-4511,
hsa-miR-4512, hsa-miR-4513, hsa-miR-4514, hsa-miR-4515, hsa-miR-4516, hsa-miR-4517, hsa-miR-4518, hsa-miR-451a, hsa-miR-451b, hsa-miR-452-5p, hsa-miR-4520-5p, hsa-miR-4521, hsa-miR-4522, hsa-miR-4524a-3p, hsa-miR-4524a-5p, hsa-miR-4524b-3p, hsa-miR-4524b-5p, hsa-miR-4525, hsa-miR-4526, hsa-miR-4527, hsa-miR-4528, hsa-miR-4529-5p, hsa-miR-4530, hsa-miR-4531, hsa-miR-4533,
hsa-miR-4534, hsa-miR-4536-5p, hsa-miR-4537, hsa-miR-4539, hsa-miR-454-3p, hsa-miR-454-5p, hsa-miR-4540, hsa-miR-455-3p, hsa-miR-4632-5p, hsa-miR-4634, hsa-miR-4635, hsa-miR-4638-3p, hsa-miR-4638-5p, hsa-miR-4639-3p, hsa-miR-4639-5p, hsa-miR-4640-5p, hsa-miR-4642, hsa-miR-4643, hsa-miR-4644, hsa-miR-4645-3p, hsa-miR-4646-3p, hsa-miR-4646-5p, hsa-miR-4647, hsa-miR-4648, hsa-miR-4649-3p,
hsa-miR-4649-5p, hsa-miR-4650-3p, hsa-miR-4651, hsa-miR-4652-3p, hsa-miR-4652-5p, hsa-miR-4653-3p, hsa-miR-4653-5p, hsa-miR-4654, hsa-miR-4655-5p, hsa-miR-4656, hsa-miR-4657, hsa-miR-4658, hsa-miR-4659a-3p, hsa-miR-4659a-5p, hsa-miR-4659b-3p, hsa-miR-4659b-5p, hsa-miR-466, hsa-miR-4660, hsa-miR-4662a-5p, hsa-miR-4662b, hsa-miR-4663, hsa-miR-4664-5p, hsa-miR-4665-5p, hsa-miR-4666a-3p, hsa-miR-4666b,
hsa-miR-4667-3p, hsa-miR-4667-5p, hsa-miR-4668-3p, hsa-miR-4668-5p, hsa-miR-4669, hsa-miR-4670-3p, hsa-miR-4671-3p, hsa-miR-4672, hsa-miR-4675, hsa-miR-4676-3p, hsa-miR-4677-3p, hsa-miR-4677-5p, hsa-miR-4678, hsa-miR-4679, hsa-miR-4680-5p, hsa-miR-4681, hsa-miR-4683, hsa-miR-4684-5p, hsa-miR-4685-3p, hsa-miR-4685-5p, hsa-miR-4686, hsa-miR-4687-5p, hsa-miR-4688, hsa-miR-4689, hsa-miR-4691-3p,
hsa-miR-4691-5p, hsa-miR-4692, hsa-miR-4693-5p, hsa-miR-4695-3p, hsa-miR-4695-5p, hsa-miR-4696, hsa-miR-4697-5p, hsa-miR-4698, hsa-miR-4699-3p, hsa-miR-4699-5p, hsa-miR-4700-3p, hsa-miR-4700-5p, hsa-miR-4701-3p, hsa-miR-4701-5p, hsa-miR-4703-5p, hsa-miR-4704-3p, hsa-miR-4705, hsa-miR-4706, hsa-miR-4707-3p, hsa-miR-4708-3p, hsa-miR-4708-5p, hsa-miR-4709-3p, hsa-miR-4709-5p, hsa-miR-4710, hsa-miR-4711-3p
